Organism: Homo sapiens
Source: DISEASES (Jensen lab), knowledge channel; confidence from 1 to 5

Genes annotated directly: confidence 5, MedlinePlus | confidence 4, UniProtKB-KW (34):
ANOS1, AR, CHD7, DUOX2, DUOXA2, DUSP6, FEZF1, FGF17, FGF8, FGFR1, FLRT3, FMR1, HS6ST1, HSD17B3, IGSF1, IL17RD, IYD, NKX2-5, NR5A1, NSMF, PAX8, PROK2, PROKR2, SEMA3A, SLC5A5,
SOX10, SPRY4, TG, THRA, TPO, TRHR, TSHB, TSHR, WDR11

Genes annotated directly: confidence 5, MedlinePlus (111):
SOX9, SUMO4, CDC73, SRY, CHEK2, MEN1, BTK, INS, IL6, FOXP3, SHOX, BRIP1, PAX6, LHX3, CYP11B2, PRKN, SOX3, INSR, AXL, SEMA7A, PIK3CA, ROBO1, HESX1, DMRT1, SERPINA6,
FSHB, RAD51C, MRAP, FSHR, KISS1R, CCR5, FTO, GATA4, OPCML, PROP1, APC, ERBB4, NNT, STK11, MRE11, PALB2, SUOX, TCF7L1, CCDC141, FTHL17, GH1, NR0B1, TBC1D32, WT1, SOX2,
PDE11A, ITPR3, MC2R, RNPC3, BARD1, SCGB3A2, ZFPM2, HNF1A, DHX37, ARMC5, CDH1, DENND1A, BMP4, RAD50, FOXA2, AIRE, GNAS, CTLA4, RAX, CD40, OAS1, ZSWIM6, OTX2, HMGA2, TXNRD2,
GHRHR, ARNT2, HLA-DRB1, TOX3, HLA-DQA1, IL2RA, RAD51D, BRCA1, LHCGR, KISS1, FH, DHH, CBX2, AKT1, YAP1, WNT4, HLA-DQB1, SLC26A4, GLI3, THADA, CTNNB1, AOPEP, MAP3K1, TP53, KRR1,
POU1F1, MCM4, RAB5B, TGIF1, NBN, PNPLA6, PTPN22, LHX4, GLI2, MKRN3, BRCA2

Genes annotated directly: confidence 4, UniProtKB-KW (41):
- AARS2 (alanyl-tRNA synthetase 2, mitochondrial)
- AMH (anti-Mullerian hormone)
- AMHR2 (anti-Mullerian hormone receptor type 2)
- BMP15 (bone morphogenetic protein 15)
- BNC1 (basonuclin zinc finger protein 1)
- C14orf39 (chromosome 14 open reading frame 39)
- CYP19A1 (cytochrome P450 family 19 subfamily A member 1)
- DIAPH2 (diaphanous related formin 2)
- ERCC6 (ERCC excision repair 6, chromatin remodeling factor)
- FANCM (FA complementation group M)
- FIGLA (folliculogenesis specific bHLH transcription factor)
- FOXE1 (forkhead box E1)
- FOXL2 (forkhead box L2)
- GDF9 (growth differentiation factor 9)
- GLIS3 (GLIS family zinc finger 3)
- GNRH1 (gonadotropin releasing hormone 1)
- HFM1 (helicase for meiosis 1)
- HSF2BP (heat shock transcription factor 2 binding protein)
- IRS4 (insulin receptor substrate 4)
- KASH5 (KASH domain containing 5)
- KMT2D (lysine methyltransferase 2D)
- MCM8 (minichromosome maintenance 8 homologous recombination repair factor)
- MEIOB (meiosis specific with OB-fold)
- MGA (MAX dimerization protein MGA)
- MSH4 (mutS homolog 4)
- MSH5 (mutS homolog 5)
- NDNF (neuron derived neurotrophic factor)
- NKX2-1 (NK2 homeobox 1)
- NOBOX (NOBOX oogenesis homeobox)
- NR3C1 (nuclear receptor subfamily 3 group C member 1)
- POF1B (POF1B actin binding protein)
- SMCHD1 (structural maintenance of chromosomes flexible hinge domain containing 1)
- SPATA22 (spermatogenesis associated 22)
- SRD5A2 (steroid 5 alpha-reductase 2)
- STAG3 (STAG3 cohesin complex component)
- SYCE1 (synaptonemal complex central element protein 1)
- SYCP2L (synaptonemal complex protein 2 like)
- TBL1X (transducin beta like 1 X-linked)
- TCF12 (transcription factor 12)
- TP63 (tumor protein p63)
- XRCC2 (X-ray repair cross complementing 2)

Genes annotated directly: confidence 4, AmyCo (7):
- APCS (amyloid P component, serum)
- APOA4 (apolipoprotein A4)
- APOE (apolipoprotein E)
- CALCA (calcitonin related polypeptide alpha)
- CALCB (calcitonin related polypeptide beta)
- CHGB (chromogranin B)
- PRL (prolactin)

Term: ICD10:E35
